Relations of Saccharomyces cerevisiae FCF1 in curated interaction databases, through Pathway Commons

FCF1 interacts with CCR4 (BioGRID) [PMID 29158339]; FAF1 (IntAct/BioGRID) [PMID 16762320]; KRR1 (IntAct) [PMID 29054886]; NAB2 (BioGRID) [PMID 19840948]; NOC4 (BioGRID) [PMID 29361028]; NOP14 (IntAct) [PMID 29054886]; NOP58 (BioGRID) [PMID 21558325]; NOP9 (IntAct) [PMID 29054886]; RPF2 (IntAct/BioGRID) [PMID 21926967, 23788678]; UTP11 (IntAct) [PMID 29054886]; UTP20 (IntAct) [PMID 29054886]; UTP23 (BioGRID) [PMID 28082392].